heparan sulfate biosynthesis
Homo sapiens, Harmonizome dataset KEGG Pathways

Set type: pathway
Association: protein-pathway associations from curated pathways
Measurement: association by literature curation

Genes (19):
- EXT1 (exostosin glycosyltransferase 1)
- EXT2 (exostosin glycosyltransferase 2)
- EXTL1 (exostosin like glycosyltransferase 1)
- EXTL2 (exostosin like glycosyltransferase 2)
- EXTL3 (exostosin like glycosyltransferase 3)
- GLCE (glucuronic acid epimerase)
- HS2ST1 (heparan sulfate 2-O-sulfotransferase 1)
- HS3ST1 (heparan sulfate-glucosamine 3-sulfotransferase 1)
- HS3ST2 (heparan sulfate-glucosamine 3-sulfotransferase 2)
- HS3ST3A1 (heparan sulfate-glucosamine 3-sulfotransferase 3A1)
- HS3ST3B1 (heparan sulfate-glucosamine 3-sulfotransferase 3B1)
- HS3ST5 (heparan sulfate-glucosamine 3-sulfotransferase 5)
- HS6ST1 (heparan sulfate 6-O-sulfotransferase 1)
- HS6ST2 (heparan sulfate 6-O-sulfotransferase 2)
- HS6ST3 (heparan sulfate 6-O-sulfotransferase 3)
- NDST1 (N-deacetylase and N-sulfotransferase 1)
- NDST2 (N-deacetylase and N-sulfotransferase 2)
- NDST3 (N-deacetylase and N-sulfotransferase 3)
- NDST4 (N-deacetylase and N-sulfotransferase 4)
